Set: H3K4me3 fibroblast of mammary gland hg19
Species: Homo sapiens
Database: Enrichr library ENCODE Histone Modifications 2015
Set type: genes marked by a histone modification in a cell type, from ChIP-seq
Resource: http://genome.ucsc.edu/ENCODE/downloads.html

Genes (2005):
RPSAP52, RAB23, RASA4, MRPL11, FBXL13, CLTCL1, LOC728084, FKBP8, NEURL3, DDX1, LLGL1, DIP2C, C14orf39, ACVR2B, PYGO1, ZEB1-AS1, GARS1, PDE3B, FBXO30, ZBBX, LOC100506930, ZNF843, CLN5, DISC1, GPR83,
NCS1, BMP1, FAM171A1, ARHGAP11B, MON1A, MAP3K3, JAK3, MESP2, ZNF555, PCDHGB4, ITGA3, LOC339874, PLPP1, ALDH1A3, MTHFD2L, PANK2, ADAM9, SRSF8, EML1, KCNA3, LINC00460, RAVER2, CAPN1, ARID1A, MORC2-AS1,
LOC100286793, FZD6, APBB3, HOXB13, ANKRD33, MYO1D, SNORD38A, RTL8A, UQCC1, NCAPD2, SLC71A2, DZIP1L, ZNF14, LVRN, ZFAND1, APBB1, OTUB2, CCDC85A, PCDH17, AKIRIN2-AS1, ZBTB37, HIVEP1, GLIDR, SLC2A1, LOC100131193,
SCP2, GLRA3, SHFL, LOC100499177, COL14A1, MCM3AP-AS1, SOX2, YY1AP1, ZBTB4, MYPN, AFG3L1P, LOC100506874, H2BC18, TMEM109, SNTB1, TNK1, CRAMP1, SWAP70, HOXA1, EXOSC8, HSPD1, LOC340544, GRB14, ZNF485, LINC01465,
ALDH5A1, DEDD2, FAM91A1, NELFA, PRPF31, RAB18, TTC9, COL7A1, LYRM4, SPRED1, ATAD2, TSGA10, AIFM2, CDK11B, P2RY6, CEP41, PLPP6, SNORD60, CHORDC1, PCYOX1, FAM185A, LY6S-AS1, ONECUT1, LRTOMT, PRKD1,
EVI2B, NIPSNAP1, HNRNPDL, SNORD48, HLA-L, YEATS4, SLC7A8, LOC728392, TNFRSF11B, TRPC3, GRIA3, MARK2, LOC100128071, CASP9, ZNF568, UNG, FAM222A, EFNA1, LOC494558, TMEM253, SFRP4, GPS1, DEF8, CHST7, FZD2,
ZNF717, SUPT3H, PIGT, GGTA1P, CBX3P2, RCN3, LONP2, UAP1L1, MYBL1, DTNA, LOC645513, IGFBP6, TRAPPC14, NFKB1, CATSPERT, PCOLCE2, ENTPD6, U2AF2, KLRG2, ELP1, ACSL3, SPATA24, B3GNT4, ARFGEF1, PELO,
AP5B1, SUMO3, SLC38A4, CTDNEP1, SMAD3, BRWD3, MPZL3, LYSMD2, LOC100505854, EREG, MIR125B1, CIDECP1, MRPL4, CYP39A1, CTDSPL2, CPOX, C5orf24, MRPL48, UBE2E1, SAC3D1, ITGA10, ZNF782, ZNF702P, SYN1, SNAI3-AS1,
LIG3, IDH3A, ERAP1, SYPL1, PTPA, TRPC6, CORO1B, ESYT3, MRTFA, FBXO16, NPAS1, AHR, SNORD12C, LOC100130950, SHISA4, DRC8, SPTSSA, FBXO11, CTSO, IGFBP3, KCTD16, NAF1, ZNF775, YIPF6, SLC25A10,
PRKCE, SLFN12L, MIR3613, SGF29, VMA22, PI4K2A, NFATC2, ASTN1, GNG5, TNRC6B, TM2D1, PPIL6, FMN1, ZFAND3, CTPS2, TTBK2, RAB3IL1, TUFT1, LAP3, MAPDA, DICER1, ATOSA, RASA1, UBN2, CT62,
PTPN21, DPH6, MTMR2, NPEPPS, ENOSF1, PHF14, HSPH1, SPMIP4, SNAP23, ZNG1B, HOXA13, CMC2, ARHGEF26-AS1, PRMT2IP, SVEP1, DAP3, ZNF324, SH2D5, CTPS1, DEXI, PDPR, DYNC2I2, VTI1B, GPER1, MICAL1,
TRAF5, RPP38-DT, KLHL25, C1orf216, PIEZO1, GPT2, LOC100506033, RNF175, DOCK1, HIPK3, NCBP1, RFC4, LAPTM4B, CITED4, LOC93622, RASA2, MEX3A, ZCWPW1, CDK13, TTLL11, RNF5P1, GPN1, ACAD11, BMP4, FOXN2,
EZR, MIR3656, MIR3678, GALNT3, CRIP3, SMG7-AS1, ZNF579, TTC32, STARD8, ZNF660, TRHDE, QKI, ZSWIM6, PLEKHA2, SLIRP-OT1, COL6A4P1, PCNT, HTRA2, SH3GLB1, IMMT, PMF1-BGLAP, SEC22C, SGSM3, CD2AP, MIDEAS,
MINAR1, NBR1, TADA3, CDCA2, ERVK13-1, CCDC28B, ZNHIT1, ZNF711, SNX10, ZNF443, TMEM138, ABHD1, BCL3, DMAC1, PAXIP1, RNF40, HEATR6, EWSR1, MKS1, NDST4, CDK11A, SIK3, SNORA14B, EGLN3, KCNH4,
PCDHGA10, FMC1, HNRNPUL2, CBS, TIMM13, ZNF488, SNRPD3, SNORD44, SFT2D1, TAF6, HNRNPUL2-BSCL2, P2RX5, YJU2, ZNF613, OXA1L, HOXC10, LOC100133315, LOC100507462, FBN2, THSD1, JOSD1, PKN3, REV3L, NICOL1, WIPF1,
KANK3, FIS1, FHIP2B, CCDC28A, TMEM240, ADAM32, FLJ34208, TM9SF2, MAPKAPK5-AS1, LOC100506649, SLC52A1, CSAD, UBAC2, H6PD, ADCK1, DNAJC7, ZNF780B, NOVA1, BOC, MIR4792, SLC2A8, PLA2G12A, PLS1, CBX3, TRIR,
MPPE1, POLA1, ESPL1, GATAD2A, SIAH1, CNN2, FBXW8, NAGS, CCDC134, POU3F2, GCH1, PP12613, CRY2, COPS8, SNTB2, SFI1, CUL3, KIF1B, USP53, C1orf35, ZNF620, GCLM, MEIG1, ANKRD53, ZCCHC3,
PFDN4, RAB27B, PTS, SLC25A27, OR2L13, CIMIP6, TMEM123, DHFR2, BAG2, RAB3C, TMED10, SLC71A1, DKK1, PCDHGB7, CLDN23, THAP8, MIR933, CCSAP, RASSF2, CENPS, NUAK1, TNFAIP3, ZNF491, NAGLU, TIMM8A,
IFT70A, MROH8, MTUS1, ALKBH5, NOS1AP, ZNF493, SNRK, CABCOCO1, LOC285074, CXXC1, IRX3, EOGT, MIR4754, CLPB, SERTAD4, SNX11, SNORD16, TM9SF4, UGT8, MIR4784, ZCCHC14, WDR70, TMEM91, RANBP9, LOC100133091,
B9D2, DNAJC4, ZNF264, SLC16A13, ZNF84, LIPG, MIR760, ZNF829, ZSWIM4, CBR1, ACIN1, ADGRL2, GABPB1, IRF7, RUBCNL, APOM, ZNF574, PEAK3, MED12L, ALG9, GLUD2, GALNT6, MLST8, REL, FDXACB1,
DLGAP1-AS1, MBNL3, INGX, IL6R, ENPP2, PJVK, PLAA, THEM4, SNORD104, CTSA, PTBP2, FAM47E-STBD1, LOC646999, UBXN8, SLC35E2B, P4HTM, ARHGEF37, RASL10B, MRPL45, IGF2BP3, ORAI1, SLC22A4, ZNF101, ACOT7, DTX3,
RPP25, DAPK1, LDHC, STOX2, CDC123, DCPS, PIGS, TFAP2E, PTGR3, NR6A1, DNAH11, DGCR8, MYORG, SLC2A14, CCDC110, KMT5B, PDCD10, NBPF1, CENPO, ALOX12, CRYBG1, SLC33A2, PLA2R1, CCDC8, NME5,
NEFM, PTPN11, EPHX2, RNF217-AS1, ARID2, ARL6, LOC100288846, GPX7, SLC16A9, RPL32P3, NUBP1, DR1, COLCA1, IFT25, SERF2-C15ORF63, ZNF442, TOB2P1, RDH14, LOC100630918, ZNF662, VPS4A, FANCA, MIR1260B, AKR1B1, MRPL28,
GSTM4, LINC01546, LOC100289561, APIP, STK3, EPB41L4A-AS1, HERPUD1, KIAA0319, ABHD2, MACROH2A2, CFAP95, LOC100507055, CXCL5, INPP5E, CEMIP, PAPOLB, DHX29, RAB13, THBD, ZFYVE9, TEFM, NXN, AHSA1, LOC728554, KCTD8,
MTARC2, LRRC24, PDE6D, ZBTB20, SNRPC, QDPR, PCDHGA3, TTC31, TONSL, KIAA0586, KIAA1614, ZDHHC14, GBE1, PALS2, H3C13, UBLCP1, ZNF510, LOC100506757, KIF13B, CACYBP, PLOD2, ZEB2-AS1, PSMB5, FBXL19, ACTRT3,
PPFIA3, SFRP2, EN1, LOC100131434, ENKUR, ZNF763, HIGD2A, LOC647323, TRIM23, ENO4, SNORD42B, LGR4, SP3, NUDT5, CHD3, PELP1, MARCHF8, LOXL3, COQ10A, SNORD43, H2BP1, ZNF853, HECTD4, MIR17HG, MANSC1,
SMAP2, EVC, SEMA3A, ABHD6, BCR, ADNP2, PCDHGB6, C11orf91, SNORA81, LOC440434, CLVS2, CRYZ, DLX6, PPP1R9A, XKR6, LOC100287482, LOC401463, PCBD1, N4BP2L1, TARBP1, NME6, NCOA7, CLEC3B, RNF31, DRC4,
ZNF764, PBX1, CNPY3, CENPBD1P, PARP3, ANAPC11, MNT, H2AC20, HFM1, YPEL2, GPR135, CBLL1, PHPT1, CDK20, SNORD25, H2BC26, CLEC2B, DISP3, INTS13, RBM20, TBX2, MIR1470, GCDH, PDXDC2P, POLE,
STK17A, LOC728819, HSD17B7P2, LOC344967, POC1B-GALNT4, HSD17B7, MYB, HECTD3, PRNP, ZNF414, TGFA, GPR162, C2CD5, HEXIM2, NTN4, DTWD2, FAM133A, SHC4, ZFP69, RPLP1, HR, H2AC13, RUNDC1, LOC100302401, MAP7,
POC1A, DGKH, ZNF286A, MINPP1, CLMP, SEMA4B, GEMIN2, CDON, NECTIN3, H2BC12, FASTKD2, CTNNA1, DNAAF2, PDZRN4, DENND1B, ZNF700, MIR92B, PCGF1, CARD8, MIS18BP1, HECW2, ZNF629, HERC5, ELAVL2, GPAT4,
FLRT2, CDC25A, SLC39A9, SPATA32, SNORD75, ROR2, OTULIN, NNMT, DPY19L2P2, DHDH, EFNB2, CPSF3, GTSE1, DDHD2, PITPNC1, THAP12, DNAJC9, VSTM5, ASPHD1, JAZF1-AS1, DNPH1, LOC100506783, TPI1P2, FBXL15, MAPK6,
E2F6, CDH2, BID, LATS1, THAP4, LOC100506428, KBTBD8, CFAP206, ZMAT1, PTER, KIF9, CDK2AP2, ZNF177, ALDOC, CNTNAP1, TIGD7, ENDOG, NPHP3, ADAMTS8, ATRAID, SNORA13, EXOSC6, ZNF252P-AS1, PRKCH, CBX6,
H3C6, SPCS1, NKTR, SMIM7, SAMD4A, MED16, DNAJB12, SGK3, ABCB8, NAA38, H2BC15, KDM3A, CFAP65, FAM78A, PGAM1, SELENOH, MAP4, PPP2R5E, SLK, LOC100240735, H2AC21, SMCHD1, NOCT, RMND5A, LOC729678,
APOBEC3F, GTF2A1, CIDEA, FAM66D, TVP23C-CDRT4, MIR3655, STX1B, C1RL-AS1, RRP7A, PEX39, YME1L1, PRPSAP1, RAPGEF3, PBXIP1, ZNF783, MEAF6, DUT, LOC439994, FBXW11, ALKBH7, GSX2, SS18L1, RGMB, DLEU2, STPG2,
ZNF641, LENG9, GPR161, RIN3, JADE2, PNRC2, TGFBI, THOC3, LYRM2, ENKD1, HEXA, DORIP1, NIPSNAP3A, PROCA1, NKAPL, PHF8, RUNX2, PPIL1, ARSD, GPR137, SMC3, RALGAPB, TMEM62, LMAN2, RHOB,
SPACA5, DPY19L2P4, NPRL2, SOWAHA, H2BC9, PLEKHB2, WASHC2A, ZNF630, ZNF440, H3-3B, PES1, MIR2682, SSH2, SLIT2, AOX1, SLC19A3, LOC100287944, CYLD, TTC23L, FST, YWHAH-AS1, NR2F6, SEC11A, TENT5B, CASP8,
ZBTB16, LOC402160, MTAP, ERMAP, CRLS1, CH25H, TUBGCP2, TTF2, ATRN, MYCL, SUZ12, EIF1AX, NUP153, METTL23, GTSE1-DT, ZXDB, KRT222, MOGS, PPP6R3, LOC641298, YTHDF2, ZNF682, SDC1, OSBPL9, SIRT7,
ULK1, FAS, CXCL2, PCDHGB3, EPHB2, KNL1, RPL15, CHST11, UBXN2B, TMEFF2, RANBP2, KIF6, ZNF391, PDXDC1, DOCK2, RPL23AP82, RNF19B, TCP11L1, MXI1, ADIPOR1, NPL, DRAM1, CA13, GEMIN8P4, DCC,
PLAC9, STAMBPL1, GBP1P1, LOC100505687, RNF130, FAM117B, LRRC42, MIR21, PEX11B, CR1L, H2BC21, SGMS2, TPRA1, CDC7, NMB, SUZ12P1, EIF3F, LOC100287616, NONO, GGA1, MFAP4, TRANK1, FUT2BP, SNX5, ZNF276,
SPEN-AS1, GMNC, RTN1, SNORD100, FER1L5, CALCOCO2, TPX2, MIS12, CDK2AP1, LOC283335, NAP1L1, HAPLN3, LOC729234, H2BC14, SLC39A8, NAP1L4, ZC3HAV1L, DOCK8, RBKS, ETNPPL, NUCB2, PTMA, MRI1, RIPPLY2, SLC25A48,
HSBP1, SARM1, DBF4, KLF9, ARHGAP42, TRIM2, PLXNC1, PCDHGA9, KCNMB2, TOR3A, VAMP3, MAP3K6, ZNRF2P1, MAST2, SIRPA, H1-10-AS1, PIP5K1B, CCSER2, MIR638, HEXIM1, CENPT, FAM76B, C1orf220, MSH2, MTREX,
ZNF625, CEP170, MRPS12, GALNT5, FRAS1, NOG, ZHX2, GPHRB, ALDH7A1, IFNGR2, ZNF784, PGBD2, UBE2I, PNMA8A, SHOX2, AP4S1, VSNL1, GLUL, CHMP4A, ST6GAL2, C22orf39, KLHL17, FLJ36777, VIM, HTR7,
NDC1, LOC340037, GLIPR1L1, SCYL3, BACH2, SPATS2, TXNDC12, ZFAT, LGALS3BP, NOPCHAP1, ZNF354C, STK32B, SNRPD2, LMNTD2, HLA-H, COQ6, MIR4500HG, TP53BP1, HSP90AB1, NRP2, RUNX1T1, ADAMTS7, ACOX1, ZNF428, ISY1-RAB43,
SNORD55, MIR1539, SPATA2, CYB5D2, COX15, SLC1A2, MESP1, PPP1R3E, H4C9, AMOT, MATN2, ZMYND10, CLCF1, AASS, ALDH4A1, RPP40, LOC388906, RAET1K, CA5B, CYFIP2, LAYN, FAM225A, TMEM129, DUSP19, CCZ1B,
KCND2, PCNX2, PYY, TOR1AIP1, TACSTD2, LPAR4, STUB1, ZNF688, MRPL36, LOC100129387, GPR68, UPF2, HMSD, ACVR2A, PPP3CC, RARRES1, MAP3K21, LOC100130275, CDC20B, PPP2CB, ZFTRAF1, LENG1, THAP7-AS1, SLC2A4, POLR2J,
CORO7, CCDC85B, DRC5, TBX6, ANKRD35, KCNQ1OT1, EPB41L3, SCIN, CMPK2, USP34, GATA6, LINC00240, ARHGEF17, HOXB7, CAMK2D, SIMC1, FAM219A, OCEL1, MRFAP1, ZNF570, SLC37A2, PRKG1, FXYD6-FXYD2, DACH1, DNAI1,
SNORA64, PIR, AR, WASH2P, PAGR1, PEF1, SEPTIN7P9, KAT6B, ZNF628, DDX39B, KDM4A, ADAM23, LOC728743, ZNF625-ZNF20, RAB42, CORO2B, C11ORF48, BYSL, AHCY, MIR1204, DHRS4L1, PMF1, PCDHGA7, UBE3C, JTB,
FAM174A, POLR2J2, RAB21, SLC6A4, GJA3, HIPK1, TMEM185B, CCDC50, STX10, FLII, PCP4L1, NFYB, CHPF, EFCAB7, B9D1, ELL3, ANKEF1, CLN3, FHIP1A, ACTL10, LNP1, MIR4710, MPHOSPH8, DIPK1A, DEK,
CORO1A, CRY1, PCDHGC5, MCOLN3, METTL2A, FIRRM, KCNT2, PAICS, SLC71A3P, ARMC3, GRHL1, KLF13, EIF4E1B, HTT-AS, GPR160, IGSF9, NOTCH2NLA, ZNF823, PROS1, SCAND2P, DYNLRB1, PRDM10-DT, MIR1248, PRKCA, JDP2,
ZBED3, DNAL1, RANBP1, KCTD11, ART5, IP6K1, CDYL2, TP53INP1, SNORD68, ARHGAP31, SAMD5, EIF4G3, PIGU, S100A10, COL1A2, LARP1B, ZNF318, ASXL1, UBAP2, TMEM17, BRWD1, FMO5, RFTN2, ZNF431, CERS2,
NAGK, LOC100132352, LIX1L, SNORA21, ZMYND11, ZFX, GSTA4, EIF3L, RGPD8, STX8, SNORD50B, SNORD58C, PTGES2, LOC100128822, OGFR, NT5E, LOC100144602, C2CD2L, LINC01138, BTD, MIR3661, COLGALT2, AS3MT, RNU6ATAC, GSTO2,
ZNF165, EBF3, HMGN4, CYP46A1, PID1, PCDHGA1, POC1B, LOC100507466, MLF2, LENG8, PIGB, PPP1R1B, ZNF771, OBSL1, MEIS1, ZNF33B, MADD, CENPS-CORT, E2F2, ZNF274, ASXL3, ZNF844, HERC3, ZNF155, NEMP2,
LINC00472, HEATR5B, SLC6A6, SDHAF1, UBE2B, DIS3L, EPS8, ZNF432, IRX5, PDE7A, BBS5, LOC100128338, NACA, PCDHGB1, MCIDAS, AP1G1, RYBP, IGF1R, ARPC4, PRPF3, CNOT6L, CDCP2, DIPK2A, CDC14A, UBE2H,
DPY19L3, LOC646762, POM121C, ICE1, VCL, LOC729156, BCL11A, TEP1, SLMAP, LRAT, ZDBF2, GTF3C4, GEMIN7, HOXA4, CHST6, ILDR2, WDR45, CCDC180, ERCC1, PRSS12, NUP160, GPAT3, KLHL18, PTTG1, PMS2P5,
C17orf75, SNAPC2, TRAFD1, NICN1, HIP1R, BAZ1A, GLYCTK, SH3GL2, ADORA2B, CFAP69, IVD, GATAD1, DNAH10, PC, PFKFB4, MEGF9, SRP54, SMURF2, ADAM12, CYP7B1, LNPEP, RPS10, SETD9, FAM168B, NFE2L2,
LRRFIP2, SNORD18A, SH3KBP1, DNAJA3, LOC100288198, SYNE1, SLC25A38, PLEKHO1, PPP1R35, FJX1, ZNF792, CREBRF, OAF, LOC643837, FGF2, MID2, LINC00954, MIR4645, UBR5, VAMP4, SNORA7A, SLC12A2, TLK2, CFAP300, PLCB1,
NEDD4, FABP5P3, RAB40C, TNFRSF21, CUL4A, ZNF518B, CCDC61, THAP7, PCDHGB5, CSTB, VWA1, SNORD58A, AGTR1, MTARC1, METTL8, ISY1, IDI1, PLOD3, PCDHGA4, TAC1, TIMM17B, SNORA65, NDUFAF3, MIR484, RPL27A,
ARHGAP17, HEYL, ZNF239, NOP53, LAPTM4A, ZNF587, APP, RO60, SLF2, MASTL, RAET1G, EML6, BMS1, EIF6, MAP3K1, AIG1, NHS, AKAP13, TPD52, LOC440700, ZNF562, DLL1, GRSF1, LRRC4C, CPEB2,
CSF1, SNORD61, PTGFRN, RNF125, LOC100131289, JAK2, FAXC, LIF, BIRC3, SMAD5-AS1, LOC440356, GOLM2, NOL4L, WDR38, PKIA, SNORA48, ZNF789, MARCHF6, BCL2L1, OTUD3, COXFA4L3, ING1, ORC4, CLPX, GOLIM4,
PCDHGB2, F10, AP3S2, SP1, LOC400752, TAF3, CCDC22, RNF38, TRIM28, ENOX1, NAALAD2, PPT1, ZNF815P, ZNF773, LOC150381, MVD, JRK, SNORD46, ELP6, WDR82, SLC8A3, EML5, LOC641518, TRIM7, CDNF,
TRAPPC4, FYTTD1, SCYL2, DSP, GSDMD, LEPROTL1, TEKT4P2, GSTP1, RBMS3, MIR4505, ARL6IP4, RTN4RL2, PPP2R3C, SPICE1, TMTC2, HTR2A, CYB5R2, VASN, PDHB, PROSER1, LINC00526, GNG8, PLEKHG2, MIR423, SMO,
FRMD5, PTPRD, ZNF140, ANKRD27, ZNF747, MDGA1, KBTBD3, DNAJC6, PIGV, NPHP3-AS1, ZNF862, NDUFS3, ABCG4, DAW1, DCAF1, SDSL, TLCD5, RAP2A, CNNM1, VPS36, MIR9-2, TVP23C, CERS5, ACSS3, FTSJ3,
KAT6A, TBC1D9B, PBLD, LRIG3, SMIM13, HSPA7, CYRIB, TGOLN2, SP8, MIR193A, MUTYH, KCNAB2, ZNF581, GK5, MAPK1, MBD3, LOC400891, VDAC3, IL6, SAXO2, USP10, HERC1, NPY1R, PEAK1, TLL1,
MIR4683, TIMELESS, ZNRF2P2, ZNF446, TYW1B, CMTM6, ARK2N, ST6GAL1, POLE2, BCO1, NFIA, BAIAP2, ZNF322, C17orf107, AKIRIN2, ZNF486, AHCYL2, VXN, CCDC138, RPS19, THNSL2, GPR173, ZBTB10, TNRC6A, TLR5,
ISL1, CENPM, ABCB10, PMS2P1, LOC643733, RNF138P1, IL17D, RSAD2, LTB4R, LRRCC1, DENND10P1, ZNF709, DNAAF19, MICOS13, SETD7, SYNM, STBD1, FIZ1, KHNYN, FIP1L1, LEMD2, MYO5C, LRRC37A3, ZNF658, CC2D2B,
UNC45A, EPHA5, LOC643037, GULP1, CERCAM, MAP6, CAMK1D, MGC2752, INPP1, LOC100288069, SNORD54, PDIA3P1, SNX25, UGCG, ADAT3, PCDHA6, H4C12, YWHAQ, GPR19, STK25, SNORA3A, CNOT2, WDR26, PLAAT3, SPDYA,
PBX4, EFHD1, NFAT5, NUDT16L1, MAEA, MARCHF4, EYA4, ST13, BCO2, GARIN5A, LOC220906, ZNF286B, ZNF503-AS2, DNAJC28, NUP62, CLHC1, TPGS1, INSYN2A, CORO7-PAM16, LOC389791, AP5S1, FAM219B, LACC1, ZSCAN16, EIF5A,
SOX12, CYB5D1, PER3, POLG, SH2B1, BST1, WDR11, PDE3A, DCLK2, ZMYND12, NCR3LG1, UNK, TRMU, NMRK1, CD200, NUPR1, TVP23B, CGREF1, PEX14, FMNL2, PABPC3, HEXD, PCDHGA6, FMNL1, IST1,
FAM162B, SIX5, CACTIN-AS1, OXCT1, LTBP2, KAT2B, LOC643770, LINC00466, STK11IP, LANCL2, SNORD36B, ZNF75A, HEXA-AS1, SYDE1, LOC644554, HOXB4, TERF1, AGPAT5, RPP38, KPNA3, AAK1, SETMAR, RBM27, LOC338799, P2RX5-TAX1BP3,
CLSPN, RNF103-CHMP3, GABRE, USP3, RPRD1A, ALDH16A1, ZNF16, LTA4H, KHDRBS1, LYN, DSTN, LOC100288432, CCDC117, LIG1, SOWAHD, KCNJ8, ST8SIA5, MYOCD, NUDCD3, UBE2S, CMTM7, PLEKHM1P1, RIBC1, AGPAT1, WDR5B,
BCAP29, FAIM, HMG20A, HTT, ADGRA3, TMEM131, CDKL1, NUDT19, SENP7, MB21D2, CEP68, SLC41A1, IRAK3, GPM6B, RHOC, SS18L2, UBE2V2, CFAP144, MYCBP2, RASGEF1B, PAQR5, LGALSL, CLUHP3, TMEM63A, CTDSP1,
BRME1, CIRBP-AS1, ATP10D, MAT2A, PLS3, APPBP2, CTNNAL1, CNNM2, MIR199B, SLC35G2, LINC00574, BCL10, RHOV, CREB3L1, SIAH2, LMNTD1, SYT9, PHLDA3, SCAMP4, FAM117A, STON1-GTF2A1L, CASP6, SNX3, PLEK2, COL8A1,
DPP4, IFT70B, PIP4K2B, RNASET2, BMP2, STX3, ARMCX5-GPRASP2, TRAF3IP2-AS1, HDAC4, KLC2, LOC283194, PPP2R5A, SOX13, PRKAR1B, PPP1R12A, PIK3C3, FANCF, NPAS3, DEPDC7, PUS7, EFNA4, PAIP1, ARHGEF11, TACR1, ZNF689,
KLC4, TLR3, OXSR1, TMEM221, NRM, TMEM64, RIMS2, FAM86C1P, SSR4, RAD21-AS1, STXBP5, FAABTP, LOC100130451, OTX1, TYW1, PARD3B, ZYX, LOC400027, NIBAN2, FIBCD1, RNF43, IDE, DNAH8, RUSC1-AS1, BAZ1B,
ATAD1, LTBP3, IGF2R, ELMOD2, LOC100505678, ZFR, LAMTOR5, ZNF69, POLA2, GDAP1, AUTS2, RXYLT1, ZC3H18, ZSCAN12P1, LOC100288974, FGFR1, KIAA0513, MIER3, AARD, VWCE, LOC283089, CCDC142, MEIS3, NTRK2, CHSY1,
EPM2A, PODN, HS3ST3B1, LOC642846, TXLNA, SOX5, GNMT, REV1, COPG2, ELOVL6, ANKH, MCFD2, FADD, WBP4, MARCHF1, WASHC2EP, IFT80, FANCE, BHLHE22, VMO1, GLCE, MAIP1, PAM, UBN1, TTLL6,
PSIP1, MREG, PCDHA4, GPR37, NPHP3-ACAD11, GPRC5A, ANKRD34B, GPN2, CERT1, STX7, IRF6, UBXN2A, ETS2, PLEKHA8, EDF1, BAHD1, SEMA3C, LY6K, NPC1, EPC2, PPP1R13L, RNF146, OASL, HSD52, NHLRC2,
ABRACL, TAF4, LRRC34, CEPT1, STRIP2, LOC100506451, RPS10-NUDT3, VPS9D1, WBP1, VASH2, MACROD1, PI4K2B, ZNF704, SIX4, ZNF335, KCTD20, TMEM181, RASSF7, LOC100128252, GEN1, PROX1, LINC00235, TMEM86A, NEK8, YAP1,
TMEM53, MIR648, NFE2L3, ABCE1, LOC100630923, ECI1, PIAS4, AKAP8, TGIF1, TMEM192, POLR1G, SETD1B, PANK4, GDPD5, CCDC81, MERTK, RPRD1B, MFSD1, CHRNA5, PSMB2, RSPO1, ZNF133, LRP11, PICK1, SLC2A13,
PARP9, ITGAV, LOC100507589, SNORA24, COL25A1, CTDSP2, FAHD2B, LOC100134368, H1-10, LOC389765, SLC12A5, AP1S3, SLC4A1AP, SMAD4, TBC1D1, ZFP36L1, SRGAP3, SOX9, INTS15, PROSER2, IDH2, MLEC, RAB43, TENT5D, UPP1,
SCCPDH, KIRREL2, ATP5ME, HAS2, ARPC4-TTLL3
